# cysteine transport (GO:0042883)

Organism: Homo sapiens
Source: miEAA, GO Annotations indirect mature

microRNAs (33):
- hsa-miR-1237-3p
- hsa-miR-1248
- hsa-miR-1255a
- hsa-miR-1255b-5p
- hsa-miR-186-5p
- hsa-miR-204-5p
- hsa-miR-211-5p
- hsa-miR-2113
- hsa-miR-335-5p
- hsa-miR-4287
- hsa-miR-4469
- hsa-miR-4641
- hsa-miR-4659a-3p
- hsa-miR-4659b-3p
- hsa-miR-4685-3p
- hsa-miR-4713-5p
- hsa-miR-500a-5p
- hsa-miR-5010-3p
- hsa-miR-5586-5p
- hsa-miR-629-3p
- hsa-miR-6512-3p
- hsa-miR-652-5p
- hsa-miR-6720-5p
- hsa-miR-6744-5p
- hsa-miR-6832-3p
- hsa-miR-6835-3p
- hsa-miR-6849-3p
- hsa-miR-6867-3p
- hsa-miR-6868-3p
- hsa-miR-6875-3p
- hsa-miR-7113-3p
- hsa-miR-758-3p
- hsa-miR-96-5p
